Gene list: Doublecortin domain
Species: Homo sapiens
Database: Harmonizome dataset InterPro Predicted Protein Domain Annotations
Link: https://www.ebi.ac.uk/interpro/entry/IPR003533
Set type: protein domain
Association: protein-protein domain associations by sequence similarity to domain signatures
Measurement: association by computational motif search

Genes (7):
- DCDC1 (doublecortin domain containing 1)
- DCDC2 (doublecortin domain containing 2)
- DCDC2B (doublecortin domain containing 2B)
- DCLK1 (doublecortin like kinase 1)
- DCLK2 (doublecortin like kinase 2)
- DCX (doublecortin)
- RP1 (RP1 axonemal microtubule associated)
